# double-stranded telomeric DNA binding

Organism: Drosophila melanogaster
Source: Gene Ontology annotations
Aspect: molecular function
Evidence codes: IBA biological aspect of ancestor

Binding to double-stranded telomere-associated DNA.

Genes annotated directly (1):
- rad50 (rad50): enables, IBA

Identifier: GO:0003691
Parent terms: is a double-stranded DNA binding; is a telomeric repeat DNA binding
